Organism: Drosophila melanogaster
Source: Gene Ontology annotations
Aspect: molecular function
Evidence codes: IBA biological aspect of ancestor; IEA electronic annotation; ISS sequence or structural similarity

Genes annotated directly (1):
- Mvd: enables, IEA; IBA; ISS PMID:14960281

GO term: diphosphomevalonate decarboxylase activity
Catalysis of the reaction: (R)-5-diphosphomevalonate + ATP = ADP + CO2 + H+ + isopentenyl diphosphate + phosphate.
Identifier: GO:0004163
Parent terms: is a carboxy-lyase activity
